Organism: Homo sapiens
Source: Enrichr library Rummagene signatures
Set type: gene sets mined from supplementary tables of open-access papers
Resource: https://rummagene.com/

Labelled up (559):
AACS, AAMP, AASDHPPT, ABCF3, ABHD11, ABHD14B, ACAD9, ACOT13, ACTL6A, ACTR1B, ACY1, ADK, ADO, ADPRS, AFDN, AHCYL1, AHNAK2, AK2, AKAP8, AKAP8L, ALDH5A1, ALDOA, ANK3, ANKRD28, ANKRD6,
ANLN, ANP32A, ANP32B, ANP32CP, ANP32E, ANXA3, ARFGAP2, ARHGAP29, ARL8B, ARPC1A, ATG4B, ATN1, ATOX1, ATXN10, ATXN2L, BANF1, BBX, BCAM, BCL10, BCL2L1, BDH2, BICD1, BMPR2, BPNT1, BPTF,
BRD4, CARMIL1, CASP8, CBR1, CBS, CCAR1, CCDC117, CCDC124, CCDC6, CCDC9B, CCNDBP1, CCNE1, CD9, CDH1, CDH2, CDH6, CDK16, CDKN2A, CDKN2AIP, CDYL, CELSR1, CFAP298, CFDP1, CGN, CHCHD7,
CHERP, CHMP4C, CHORDC1, CIP2A, CIRBP, CIT, CLIC5, CMPK1, CNBP, COX17, CRB3, CRIP2, CRY1, CSF1, CTTN, CYCS, CZIB, DAAM1, DAP, DBI, DCAF1, DCUN1D1, DDA1, DDB1, DDT,
DDTL, DDX47, DDX50, DDX54, DHX36, DIAPH1, DIS3L2, DNAAF5, DNAJB1, DNAJB2, DSC2, DSG2, DTD1, DUSP12, DYNLL2, ECHDC3, EDF1, EEFSEC, EGLN1, EHMT1, EIF2B1, EIF4B, EIF4E, EIF4G1, EIF4H,
ELOA, ELOC, ENGASE, ENO1, ENO2, ENOPH1, ENSA, EPB41L1, EPM2AIP1, EPPK1, EPS8L1, ERCC4, ERCC5, ESRP1, ETV3, EVPL, FAM120C, FAM76B, FAM91A1, FARSB, FBXW8, FEN1, FHIT, FILIP1, FIS1,
FKBP3, FKBP4, FNBP1L, GAPDH, GART, GATAD2B, GCN1, GFAP, GFM1, GMDS, GMPR, GMPS, GNL1, GPATCH8, GPD1L, GPKOW, GPRC5B, GPT2, GRB7, GRIPAP1, GSS, GTF2I, GTF3C1, GTF3C2, GTF3C4,
HADH, HDGFL2, HIBCH, HIKESHI, HINT1, HIP1R, HK2, HLTF, HMGN1, HMGN3, HMGN5, HNRNPK, HOOK2, HPRT1, HSBP1, HSP90AA1, HSP90AA4P, HSP90AB1, HSP90AB3P, HSPA1A, HSPA4L, HSPB1, HTATSF1, IDH1, IGHMBP2,
INPPL1, IRF2BP1, IRF2BP2, ISOC2, ITPA, IWS1, KCNH5, KCTD1, KCTD18, KDM3A, KDM3B, KDM4B, KHDRBS3, KHK, KIAA1143, KIAA1217, KLC4, KPNA4, KRI1, LAGE3, LAMA3, LAMA5, LAMB2, LAMB3, LAMC2,
LARP7, LAS1L, LCMT1, LDHA, LDHB, LEMD3, LEO1, LIG1, LIG3, LIMD1, LLGL2, LRATD2, LRBA, LRMDA, LRRC20, LSM4, LSM6, LXN, LYPLA1, MAD2L1, MAGEA10, MAGEA11, MAGEA3, MAGEA4, MAGEA6,
MAGEA8, MAGEA9, MAGEA9B, MAP7, MBD3, MBIP, MBNL1, MCM2, MCM3, MCM4, MCM5, MCM6, MCRIP1, MDN1, MED10, MED12, MEGF6, MEPCE, METTL14, METTL3, MFGE8, MFHAS1, MGA, MIF, MLPH,
MMUT, MORF4L2, MRE11, MRPS18A, MSL1, MTA1, MTMR12, MUC5B, MYO5B, NCK1, NCOA2, NDRG1, NEDD8, NFX1, NGDN, NHSL3, NIBAN2, NIF3L1, NIPBL, NOL6, NOL8, NOL9, NOM1, NOP58, NPC2,
NPR1, NRBP2, NRCAM, NSUN2, NTAQ1, NUCKS1, NUCLEOLIN, NUDCD2, NUDT4, NUFIP2, NUMA1, NUP107, NUP133, NUP153, NUP205, NUP214, NUP62, NUP88, OBSL1, OGFOD2, OGT, OLA1, OSGEP, OTUD4, OTUD6B,
P4HTM, PAF1, PAFAH1B2, PAICS, PAK1, PALM3, PAPSS1, PCBP1, PCF11, PCNA, PCNT, PDIA5, PEA15, PFKP, PGK1, PGM2L1, PHACTR4, PHF2, PHF3, PHGDH, PIK3CA, PIN4, PIP4K2C, PKN2, PKP2,
PKP3, PLCD3, PLEKHA6, PLEKHA7, PLS1, PM20D2, PNPO, POLD1, POLD3, POLR1A, POLR1B, POLR1F, POLR2H, POLR3B, POLR3E, POP1, POP4, PPA1, PPA2, PPID, PPIL4, PPL, PPM1G, PPME1, PPP4R2,
PPTC7, PQBP1, PRDX6, PRKCI, PRMT5, PSAT1, PSMB6, PSMB7, PSME3IP1, PSMG1, PTER, PTGR1, PTGR2, PTMA, PTPN11, PYCR3, PYGO2, PYM1, QTRT1, RAD50, RAN, RANGAP1, RASAL1, RAVER1, RBBP6,
RBKS, RBM12B, RBM33, RBM39, RFC3, RFC5, RNF169, RNMT, RPL37, RPRD1B, RPS6KA5, RRAS2, RRS1, RSBN1, RTKN, RUVBL1, RUVBL2, S100A1, S100A13, S100A14, S100A2, S100A6, SAP30BP, SARNP, SART3,
SCLY, SCRIB, SCRN1, SCRN2, SDR39U1, SEMA5B, SEPHS1, SERBP1, SERPINB5, SET, SETSIP, SFN, SIRT5, SLC34A2, SMARCA5, SMC1A, SNU13, SOD1, SORT1, SOX17, SPC24, SPOCK2, SPTBN2, SRGAP3, SSB,
SSNA1, ST14, STMN1, STON2, SUDS3, SUMO1, SUMO2, SUMO3, SYNE2, TAF15, TAF4, TATDN1, TBCA, TBCC, TBL1XR1, TCEA1, TCEAL3, TCEAL5, TGFB2, TGM2, THAP12, THOC3, THRAP3, THUMPD1, THYN1,
TIMCC, TIMM13, TIMM8A, TJP2, TKFC, TLK1, TMLHE, TMOD1, TMSB10, TNFAIP2, TNPO2, TNS3, TOMM34, TOP2A, TP53, TP53RK, TPD52, TPI1, TPMT, TPR, TPX2, TRIM2, TRIM28, TRIM29, TRIM47,
TRMT5, TSPYL5, TSTD1, TUFT1, TXN, TXNDC17, UBA1, UBE2D3, UBE2E2, UBE2F, UBE2H, UBE2I, UBE2L3, UBE2L5, UBE2Z, UBQLN4, UBR5, UBXN7, UCHL3, UMPS, UNK, URB2, USP28, USP5, UTP14A,
UTP14C, VPS13A, VPS37B, WBP11, WDR18, WDR70, WDR77, WNK2, WRNIP1, XPO1, XPO5, YAP1, YLPM1, YTHDC1, YTHDF2, YTHDF3, YWHAZ, ZBTB43, ZFTRAF1, ZHX2, ZHX3, ZMYM4, ZMYND8, ZNF185, ZNF384,
ZNF622, ZNF638, ZNG1A, ZNG1B, ZNG1C, ZNG1E, ZNG1F, ZRANB2, ZSCAN18

Set: PMC5557889-41598 2017 8502 MOESM9 ESM.xlsx-Supplementary Table 9-Supplementary Table 9 Up-regulated P 0 05 And Fc 1 5 miRNAs In The OM Sample And Their Target Genes In The NC-D Group Fc 1 5
Study: PMC5557889
